Structure: thymus (part 3 of 5)
Species: Mus musculus
Database: Alliance of Genome Resources curated wild-type expression
Identifier: EMAPA:18768
Parent terms: is a hemolymphoid system gland; part of hemolymphoid system; part of immune system
Child terms with annotated genes: thymus medullary core (116); thymus thin fibrous capsule (6); thymus cortex (82); thymus epithelium (21); thymus trabecula (1); thymus lymphoid tissue (1); thymus blood vessel (2)
Aspect: anatomical structure

Genes expressed here, continued:
- Hspa5: (TS28, RT-PCR)
- Hspb1: (TS28, knock-in reporter) PMID:24194600; (TS28, RT-PCR)
- Hspb3: (TS28, knock-in reporter) PMID:24194600
- Hspg2: (TS28, RT-PCR) PMID:9337134
- Htr1b: (TS28, knock-in reporter) PMID:24194600
- Htr2a: (TS28, RT-PCR)
- Htr2b: (TS28, RT-PCR)
- Htr2c: (TS28, RT-PCR)
- Htr7: (TS28, RT-PCR); (TS28, knock-in reporter) PMID:24194600
- Htra2: (TS28, knock-in reporter) PMID:24194600
- Htra4: (TS28, knock-in reporter) PMID:24194600
- Hunk: (TS28, RT-PCR) PMID:12466854
- Hus1: (TS28, northern) PMID:10395797
- Ice2: (TS28, northern) PMID:11297529
- Icosl (icos ligand): (TS28, RT-PCR) PMID:12466854
- Id1: (TS28, RT-PCR)
- Id3: (TS28, northern) PMID:2000388
- Id4: (TS28, northern) PMID:8139914
- Idh2: (TS28, RT-PCR)
- Ifitm1 (interferon induced transmembrane protein 1): (TS28, knock-in reporter) PMID:23115618
- Ifnar1: (TS28, RT-PCR) PMID:12466854; (TS28, northern) PMID:12584606; 1 more
- Ifnar2: (TS27, northern) PMID:11154225; (TS28, northern) PMID:11154225; 1 more
- Ifng (interferon gamma): (TS28, knock-in reporter) PMID:24194600; (TS24, RT-PCR) PMID:1649220; 8 more
- Ifngr2: (TS28, RT-PCR) PMID:12466854
- Ift46: (TS28, northern) PMID:17720815
- Igdcc3: (TS28, northern) PMID:11486040
- Igf2: (TS25, RT-PCR) PMID:10636473
- Igf2r: (TS28, RT-PCR)
- Igfbp7: (TS28, RT-PCR)
- Igfl3: (TS28, knock-in reporter) PMID:24194600
- Igh-8: (TS28, RT-PCR)
- Igh-V7183: (TS28, RT-PCR)
- Igkc: (TS28, RT-PCR)
- Igsf21: (TS28, western) PMID:28864826
- Ihh: (TS28, knock-in reporter) PMID:35765931; (TS28, RT-PCR) PMID:10981962
- Ikzf1: (TS26, RNA in situ) PMID:9155026; (TS24, RT-PCR) PMID:7969165; 3 more
- Ikzf2: (TS25, RNA in situ) PMID:9560339; (TS28, western) PMID:9560339; 3 more
- Ikzf3: (TS28, northern) PMID:9155026; (TS26, RNA in situ) PMID:9155026; 2 more
- Ikzf4: (TS26, RNA in situ) PMID:10218586
- Ikzf5: (TS28, knock-in reporter) PMID:24194600
- Il10: (TS24, RT-PCR) PMID:9344502; (TS26, RT-PCR) PMID:9344502; 1 more
- Il10rb: (TS27, northern) PMID:12584606; (TS28, RT-PCR) PMID:12466854; 1 more
- Il11ra1: (TS28, RT-PCR) PMID:9073505; (TS28, RT-PCR) PMID:8973540; 1 more
- Il11ra2: (TS28, northern) PMID:8662802; (TS28, RT-PCR) PMID:9073505; 1 more
- Il12a: (TS28, knock-in reporter) PMID:24194600
- Il12rb2: (TS28, knock-in reporter) PMID:24194600
- Il13: (TS28, RT-PCR) PMID:9619371; (TS25, RT-PCR) PMID:9619371; 2 more
- Il15: (TS25, RT-PCR) PMID:9619371; (TS26, RT-PCR) PMID:9619371; 2 more
- Il1a: (TS28, RT-PCR) PMID:8138038; (TS25, RT-PCR) PMID:9344502; 7 more
- Il1b: (TS24, RT-PCR) PMID:1649220; (TS25, RT-PCR) PMID:1649220; 6 more
- Il1r2: (TS28, knock-in reporter) PMID:24194600
- Il1rl1: (TS28, northern) PMID:7883081; (TS28, RNase protection) PMID:8131748
- Il2: (TS25, RT-PCR) PMID:9344502; (TS25, RT-PCR) PMID:1649220; 5 more
- Il20rb (interleukin 20 receptor beta): (TS28, knock-in reporter) PMID:24194600
- Il24 (interleukin 24): (TS28, knock-in reporter) PMID:24194600
- Il2rb: (TS24, RT-PCR) PMID:1649220; (TS24, RT-PCR) PMID:9344502; 4 more
- Il2rg: (TS28, RT-PCR)
- Il3: (TS27, RT-PCR) PMID:8138038; (TS24, RT-PCR) PMID:9344502; 6 more
- Il33: (TS28, knock-in reporter) PMID:24194600
- Il34: (TS28, RT-PCR) PMID:20504948
- Il4: (TS25, RT-PCR) PMID:9344502; (TS25, RT-PCR) PMID:1649220; 8 more
- Il4ra: (TS25, RT-PCR) PMID:9344502; (TS26, RT-PCR) PMID:9344502; 1 more
- Il5: (TS25, RT-PCR) PMID:9344502; (TS25, RT-PCR) PMID:1649220; 4 more
- Il6: (TS24, RT-PCR) PMID:9344502; (TS24, RT-PCR) PMID:1649220; 9 more
- Il6ra: (TS28, knock-in reporter) PMID:24194600
- Il6st: (TS28, knock-in reporter) PMID:24194600
- Il7: (TS27, RT-PCR) PMID:8873768; (TS28, RT-PCR) PMID:9619371; 13 more
- Il7r: (TS28, RT-PCR) PMID:8873768; (TS25, immunohistochemistry) PMID:22425250
- Il9 (interleukin 9): (TS24, RT-PCR) PMID:9619371; (TS25, RT-PCR) PMID:9619371; 2 more
- Ilk: (TS28, knock-in reporter) PMID:24194600; (TS28, RT-PCR)
- Ilrun: (TS28, knock-in reporter) PMID:24194600
- Impa1: (TS28, western) PMID:23205734
- Impa2: (TS28, western) PMID:23205734
- Impact: (TS26, RT-PCR) PMID:32324833
- Inf2: (TS28, knock-in reporter) PMID:24194600
- Ing1: (TS28, northern) PMID:10542254
- Ino80d: (TS28, knock-in reporter) PMID:24194600
- Inpp5e: (TS28, knock-in reporter) PMID:24194600
- Inppl1: (TS28, RT-PCR) PMID:10610720
- Ins2: (TS25, RT-PCR) PMID:17599412; (TS28, RT-PCR) PMID:17599412; 1 more
- Insl5: (TS28, RT-PCR)
- Insl6: (TS28, RT-PCR) PMID:19520787
- Ints10: (TS28, knock-in reporter) PMID:24194600
- Ints12: (TS28, knock-in reporter) PMID:24194600
- Ipo8: (TS28, knock-in reporter) PMID:24194600
- Ipp (IAP promoted placental gene): (TS28, knock-in reporter) PMID:24194600
- Ippk: (TS28, knock-in reporter) PMID:24194600
- Iqgap1: (TS28, northern) PMID:15457341
- Iqub: (TS28, knock-in reporter) PMID:24194600
- Irak2: (TS28, knock-in reporter) PMID:24194600
- Ireb2: (TS28, RT-PCR) PMID:23135277
- Irf4: (TS24, western) PMID:26300447; (TS28, RT-PCR) PMID:20932939; 1 more
- Irf8: (TS27, RNA in situ) PMID:20932939; (TS28, RT-PCR) PMID:20932939; 1 more
- Irf9: (TS28, RT-PCR)
- Irgm1: (TS28, RT-PCR)
- Irs1: (TS28, RT-PCR)
- Irs4: (TS28, RT-PCR) PMID:19164599
- Irx2: (TS28, RNA in situ) PMID:20932939; (TS27, RNA in situ) PMID:20932939
- Irx5: (TS28, RNA in situ) PMID:20932939; (TS27, RNA in situ) PMID:20932939
- Irx6: (TS28, RNA in situ) PMID:20932939; (TS27, RNA in situ) PMID:20932939
- Isca1 (iron-sulfur cluster assembly 1): (TS28, knock-in reporter) PMID:24194600
- Isl1: (TS24, immunohistochemistry) PMID:22087235; (TS28, RNA in situ) PMID:20932939; 1 more
- Ism1: (TS28, RT-PCR) PMID:24675886
- Isx: (TS28, RNA in situ) PMID:20932939
- Itga2: (TS28, RT-PCR)
- Itga3: (TS28, RT-PCR)
- Itga4: (TS28, RNA in situ) PMID:8522070; (TS28, northern) PMID:8522070; 1 more
- Itga5: (TS28, RT-PCR)
- Itga6: (TS28, RT-PCR); (TS26, RT-PCR) PMID:7621877; 2 more
- Itga7: (TS28, RT-PCR)
- Itgal: (TS28, immunohistochemistry) PMID:20069263
- Itgam: (TS28, immunohistochemistry) PMID:20069263
- Itgax: (TS24, immunohistochemistry) PMID:17628549; (TS24, immunohistochemistry) PMID:10648399; 4 more
- Itgb1: (TS24, RT-PCR) PMID:7621877; (TS28, RT-PCR); 2 more
- Itgb2: (TS28, RT-PCR) PMID:12466854; (TS28, RT-PCR); 1 more
- Itgb4: (TS26, RT-PCR) PMID:7621877; (TS25, RT-PCR) PMID:7621877; 2 more
- Itgb5: (TS28, RT-PCR)
- Itln1: (TS28, immunohistochemistry) PMID:15222482
- Itpr1: (TS24, RNA in situ) PMID:9986730
- Itsn2: (TS28, knock-in reporter) PMID:24194600
- Ivl: (TS28, knock-in reporter) PMID:24194600
- Iws1: (TS28, immunohistochemistry) PMID:30208029
- Izumo1r: (TS28, RT-PCR) PMID:11111049; (TS28, knock-in reporter) PMID:24194600; 1 more
- Jag1: (TS28, northern) PMID:10551863
- Jag2: (TS28, northern) PMID:9315665; (TS28, knock-in reporter) PMID:24194600
- Jak1: (TS28, RT-PCR)
- Jak2: (TS28, RT-PCR)
- Jak3: (TS28, RT-PCR)
- Jam2: (TS28, RT-PCR) PMID:12466854
- Jam3: (TS28, knock-in reporter) PMID:24194600
- Jmjd6: (TS24, RNA in situ) PMID:14645847; (TS28, RT-PCR) PMID:18564434
- Jun: (TS28, RT-PCR)
- Junb: (TS28, knock-in reporter) PMID:24194600
- Jund: (TS28, RT-PCR)
- Jup: (TS28, RT-PCR); (TS28, knock-in reporter) PMID:24194600
- Kank3: (TS28, RT-PCR) PMID:15112104
- Kat2a: (TS28, northern) PMID:9742083
- Kat2b: (TS28, northern) PMID:9742083
- Kat5: (TS28, northern) PMID:17517537
- Kat8: (TS28, northern) PMID:17517537
- Kcmf1: (TS28, RT-PCR) PMID:18603407
- Kcna1: (TS28, knock-in reporter) PMID:24194600
- Kcnab2: (TS28, RT-PCR)
- Kcnb2: (TS28, RT-PCR) PMID:18603407
- Kcnc1: (TS28, RT-PCR) PMID:18603407
- Kcnh1 (potassium voltage-gated channel, subfamily H (eag-related), member 1): (TS28, RT-PCR)
- Kcnh5 (potassium voltage-gated channel, subfamily H (eag-related), member 5): (TS28, knock-in reporter)
- Kcnh6: (TS28, knock-in reporter) PMID:24194600
- Kcnip2: (TS28, RT-PCR) PMID:16112838
- Kcnip3: (TS28, RT-PCR) PMID:16112838
- Kcnj15: (TS28, RT-PCR) PMID:12466854; (TS25, RNA in situ) PMID:10906485
- Kcnj3: (TS28, RT-PCR)
- Kcnj4: (TS28, RT-PCR)
- Kcnj6: (TS28, RT-PCR)
- Kcnk1: (TS28, RT-PCR) PMID:9559671
- Kcnk7: (TS28, RT-PCR) PMID:10206991
- Kcnma1: (TS28, RT-PCR); (TS28, RT-PCR) PMID:16081418
- Kcnq1: (TS27, RT-PCR) PMID:9618174
- Kcnq2: (TS28, RT-PCR)
- Kcnq4: (TS28, RT-PCR) PMID:16207888
- Kctd15 (potassium channel tetramerisation domain containing 15): (TS28, knock-in reporter) PMID:24194600
- Kdr (kinase insert domain protein receptor): (TS28, knock-in reporter) PMID:20439428; (TS28, northern) PMID:8034026
- Khdc3: (TS28, northern) PMID:12787504
- Kidins220: (TS28, RT-PCR) PMID:26083449
- Kif1b: (TS28, knock-in reporter) PMID:24194600
- Kif21a: (TS28, knock-in reporter) PMID:24194600
- Kif2c: (TS28, knock-in reporter) PMID:24194600
- Kif3b: (TS28, western) PMID:7559760
- Kif3c: (TS28, knock-in reporter) PMID:24194600
- Kifc1: (TS28, RT-PCR) PMID:15112104
- Kiss1r: (TS28, knock-in reporter) PMID:24194600
- Kit: (TS24, immunohistochemistry) PMID:1280559; (TS25, immunohistochemistry) PMID:1280559
- Kitl: (TS28, RT-PCR) PMID:9619371; (TS25, RT-PCR) PMID:9619371; 2 more
- Klb: (TS28, RT-PCR) PMID:28336912
- Klf13: (TS24, RNA in situ) PMID:11335124
- Klf16 (Kruppel-like transcription factor 16): (TS24, RNA in situ) PMID:11744383
- Klf3: (TS28, RT-PCR)
- Klf4 (Kruppel-like transcription factor 4 (gut)): (TS28, RNase protection) PMID:10330488
- Klf7: (TS28, knock-in reporter) PMID:24194600
- Klf9: (TS24, RNA in situ) PMID:11335124; (TS28, knock-in reporter) PMID:24194600
- Klhdc7a: (TS28, knock-in reporter) PMID:24194600
- Klk14: (TS28, knock-in reporter) PMID:24194600
- Klk1b4: (TS28, RT-PCR)
- Klk8: (TS24, northern) PMID:9487112; (TS28, northern) PMID:9487112; 1 more
- Kmt5b: (TS28, northern) PMID:18676810
- Kmt5c: (TS28, northern) PMID:18676810
- Kndc1: (TS28, RT-PCR) PMID:17984326
- Kpna1: (TS28, RT-PCR) PMID:12034493; (TS28, RT-PCR)
- Kpna2: (TS28, RT-PCR)
- Kras: (TS28, RT-PCR); (TS28, RT-PCR) PMID:28117393; 1 more
- Kremen1 (kringle containing transmembrane protein 1): (TS28, RT-PCR) PMID:12421700
- Kremen2: (TS28, RT-PCR) PMID:12421700
- Krit1: (TS28, knock-in reporter) PMID:24194600
- Krt14: (TS28, knock-in reporter) PMID:24194600; (TS28, immunohistochemistry) PMID:17362876; 1 more
- Krt17: (TS28, knock-in reporter) PMID:24194600
- Krt18: (TS24, immunohistochemistry) PMID:10925280
- Krt42: (TS28, northern) PMID:12787504
- Krt5: (TS28, knock-in reporter) PMID:24194600; (TS25, immunohistochemistry) PMID:31242421; 1 more
- Krt8: (TS26, immunohistochemistry) PMID:36136514; (TS28, immunohistochemistry) PMID:17362876
- Krt9: (TS28, knock-in reporter) PMID:24194600
- Krtap17-1: (TS28, knock-in reporter) PMID:24194600
- Ksr1: (TS28, RT-PCR) PMID:12133899
- Ktn1: (TS28, northern) PMID:8912005
- L3mbtl2: (TS28, northern) PMID:14597177; (TS28, northern) PMID:22770845
- Lamb3: (TS28, RT-PCR)
- Lamtor1: (TS28, northern) PMID:19177150; (TS28, knock-in reporter) PMID:24194600
- Laptm4a (lysosomal-associated protein transmembrane 4A): (TS28, RT-PCR)
- Laptm5: (TS28, RT-PCR); (TS28, northern) PMID:8661146
- Lasp1: (TS28, RNA in situ) PMID:20932939; (TS27, RNA in situ) PMID:20932939; 1 more
- Lats2: (TS28, knock-in reporter); (TS28, RT-PCR)
- Lbr: (TS28, northern) PMID:18621876
- Lca5: (TS28, RT-PCR) PMID:12466854
- Lef1: (TS24, RNA in situ) PMID:7958926; (TS28, RNA in situ) PMID:20932939; 2 more
- Lep (leptin): (TS28, RT-PCR)
- Leprotl1: (TS28, knock-in reporter) PMID:24194600
- Lgals3: (TS28, knock-in reporter) PMID:24194600
- Lgals3bp: (TS28, RT-PCR)
- Lgals9: (TS28, immunohistochemistry) PMID:9153289; (TS28, western) PMID:9153289; 3 more
- Lhfpl1: (TS28, RT-PCR) PMID:26964900
- Lhfpl2: (TS28, RT-PCR) PMID:26964900
- Lhfpl6: (TS28, RT-PCR) PMID:26964900
- Lhx3: (TS28, RNA in situ) PMID:20932939; (TS27, RNA in situ) PMID:20932939
- Lhx8: (TS28, RNA in situ) PMID:20932939; (TS27, RNA in situ) PMID:20932939
- Lif: (TS28, RT-PCR) PMID:8138038; (TS28, RNase protection) PMID:7689430; 1 more
- Lifr: (TS28, knock-in reporter) PMID:24194600; (TS28, northern) PMID:8621407
- Lig3: (TS28, RT-PCR) PMID:12383505
- Lima1: (TS28, knock-in reporter) PMID:24194600
- Limch1: (TS28, knock-in reporter) PMID:24194600
- Limd1: (TS28, RNA in situ) PMID:20932939; (TS27, RNA in situ) PMID:20932939
- Limk1: (TS28, RT-PCR); (TS28, northern) PMID:8541208
- Limk2: (TS28, northern) PMID:9425257; (TS28, western) PMID:16399995; 1 more
- Lims1: (TS28, northern) PMID:12651156; (TS28, RNA in situ) PMID:20932939
- Lims2: (TS28, northern) PMID:12651156
- Lipa: (TS28, RNA in situ) PMID:8725147; (TS28, immunohistochemistry) PMID:8725147
- Lipn: (TS28, knock-in reporter) PMID:24194600
- Llgl2 (LLGL2 scribble cell polarity complex component): (TS28, knock-in reporter) PMID:24194600
- Lmbr1: (TS28, RT-PCR); (TS28, northern) PMID:10945466
- Lmbr1l: (TS28, RT-PCR)
- Lmna: (TS28, immunohistochemistry) PMID:2680424
- Lmnb1: (TS28, RT-PCR)
- Lmo1: (TS25, northern) PMID:2052354; (TS25, RT-PCR) PMID:2052354; 9 more
- Lmo2: (TS28, northern) PMID:2034676; (TS28, northern) PMID:9736723; 2 more
- Lmo4: (TS27, RNA in situ) PMID:20932939; (TS28, western) PMID:15805422; 6 more
- Lmo7: (TS28, RNA in situ) PMID:20932939
- Lmx1b: (TS27, RNA in situ) PMID:20932939; (TS28, RNA in situ) PMID:20932939
- Lnx2: (TS28, northern) PMID:11922143
- Loricrin: (TS28, knock-in reporter) PMID:24194600
- Lpar1: (TS28, knock-in reporter) PMID:24194600; (TS28, RT-PCR); 2 more
- Lpar2: (TS28, northern) PMID:11313151
- Lpar3: (TS28, northern) PMID:11313151; (TS28, RT-PCR) PMID:11313151
- Lpar5: (TS28, northern) PMID:16774927; (TS28, RT-PCR) PMID:16774927
- Lpar6: (TS28, knock-in reporter) PMID:24194600
- Lpcat3: (TS26, RT-PCR) PMID:25898003
- Lpp: (TS28, knock-in reporter) PMID:24194600
- Lpxn: (TS28, RT-PCR) PMID:20932939
- Lrch1 (leucine-rich repeats and calponin homology (CH) domain containing 1): (TS28, knock-in reporter) PMID:24194600
- Lrp4 (low density lipoprotein receptor-related protein 4): (TS26, RT-PCR) PMID:30352686
- Lrp5: (TS28, RT-PCR)
- Lrrc3: (TS28, RT-PCR) PMID:12466854
- Lrrc8a: (TS28, knock-in reporter) PMID:24194600
- Lrrfip1: (TS28, knock-in reporter) PMID:24194600
- Lrrk1: (TS28, knock-in reporter) PMID:24194600; (TS28, northern) PMID:18045479
- Lrrk2: (TS28, northern) PMID:18045479
- Lsp1: (TS24, RNA in situ) PMID:7706408
- Lss: (TS28, RT-PCR) PMID:12466854
- Lta: (TS25, RT-PCR) PMID:9344502; (TS25, RT-PCR) PMID:1649220; 7 more
- Ltb (lymphotoxin B): (TS27, RNA in situ) PMID:7846035; (TS24, RT-PCR) PMID:7846035; 2 more
- Ltbr: (TS28, northern) PMID:8586432; (TS28, RT-PCR)
- Ltn1: (TS28, RT-PCR) PMID:12466854
- Lum: (TS28, knock-in reporter) PMID:24194600
- Ly6e: (TS28, RT-PCR) PMID:28679758
- Ly75: (TS24, RT-PCR) PMID:25783055; (TS28, RT-PCR) PMID:25783055; 1 more
- Ly96: (TS28, northern) PMID:10891475
- Lyar: (TS28, RNA in situ) PMID:8491376
- Lyn: (TS28, RT-PCR)
- Lypd3: (TS28, knock-in reporter) PMID:24194600
- M6pr: (TS25, RNA in situ) PMID:1319896
- Macir (macrophage immunometabolism regulator): (TS28, knock-in reporter) PMID:24194600
- Macrod2: (TS26, RT-PCR) PMID:17586838; (TS28, RT-PCR) PMID:30619475
- Mad2l2: (TS28, RT-PCR) PMID:24356953; (TS28, western) PMID:23463509
- Maf1: (TS24, RNA in situ) PMID:15226823
- Mafb: (TS28, RT-PCR) PMID:19164599
- Maff: (TS28, RT-PCR) PMID:10409670
- Mafg: (TS28, RT-PCR) PMID:10409670
- Mafk: (TS28, RT-PCR) PMID:10409670
- Mag: (TS28, RT-PCR)
- Maged1: (TS28, RT-PCR) PMID:12204258; (TS24, RT-PCR) PMID:12204258; 2 more
- Malat1: (TS28, RT-PCR) PMID:28819115; (TS28, northern) PMID:17270048
- Man1a: (TS28, northern) PMID:17121831; (TS26, RNA in situ) PMID:17121831; 1 more
- Man1a2: (TS27, RNA in situ) PMID:17121831; (TS28, northern) PMID:17121831; 3 more
- Man1c1: (TS28, northern) PMID:17121831
- Manf: (TS28, RT-PCR) PMID:18718866
- Map2k4: (TS25, RNA in situ) PMID:10095085
- Map2k6: (TS28, RT-PCR)
- Map3k1: (TS28, RT-PCR)
- Map3k7cl: (TS28, RT-PCR) PMID:12466854
- Map3k8: (TS28, knock-in reporter) PMID:24194600
- Map4k1 (mitogen-activated protein kinase kinase kinase kinase 1): (TS27, northern) PMID:9003777; (TS28, northern) PMID:9003777
- Map4k2: (TS28, RT-PCR)
- Map7: (TS24, RNA in situ) PMID:9745708; (TS26, RNA in situ) PMID:9745708; 2 more
- Mapk1: (TS28, RT-PCR)
- Mapk14: (TS26, western) PMID:12717433; (TS26, western) PMID:12015964; 1 more
- Mapk3: (TS28, RT-PCR)
- Mapk4: (TS28, western) PMID:20956558
- Mapk6: (TS28, western) PMID:20956558
- Mapk8: (TS27, western) PMID:12717433; (TS26, western) PMID:12015964; 1 more
- Mapkapk2: (TS28, RT-PCR); (TS28, knock-in reporter)
- Mapre1 (microtubule-associated protein, RP/EB family, member 1): (TS28, RT-PCR)
- Marchf2: (TS28, RT-PCR) PMID:15112104
- Mark3: (TS28, northern) PMID:8346215
- Mars2: (TS28, knock-in reporter) PMID:24194600
- Marveld2: (TS28, knock-in reporter) PMID:24194600
- Mast3: (TS28, knock-in reporter) PMID:24194600
- Matcap2: (TS28, knock-in reporter) PMID:24194600
- Matk: (TS24, RNase protection) PMID:8197166; (TS28, RNase protection) PMID:8197166
- Maz: (TS24, RNA in situ) PMID:15226823
- Mbd6: (TS28, knock-in reporter) PMID:24194600
- Mbnl1: (TS24, RNA in situ) PMID:12915312
- Mbnl2: (TS24, RNA in situ) PMID:12915312
- Mbnl3: (TS24, RNA in situ) PMID:12915312
- Mbp: (TS26, western) PMID:7694281
- Mbtps2: (TS28, RT-PCR) PMID:19638226; (TS24, RT-PCR) PMID:19638226
- Mc1r: (TS25, RNA in situ) PMID:29316344
- Mc2r: (TS28, RT-PCR) PMID:21050473
- Mcl1: (TS28, RT-PCR)
- Mcm10 (minichromosome maintenance 10 replication initiation factor): (TS28, RT-PCR) PMID:21693137
- Mcm3ap: (TS28, RT-PCR) PMID:12466854
- Mcm7: (TS28, RT-PCR)
- Mcrs1: (TS28, knock-in reporter) PMID:24194600
- Mdm2: (TS28, RT-PCR); (TS28, RT-PCR) PMID:8660994; 1 more
- Mdm4: (TS28, RT-PCR) PMID:21730163
- Mdp1 (magnesium-dependent phosphatase 1): (TS28, knock-in reporter) PMID:24194600
- Me1: (TS25, RT-PCR) PMID:22154759; (TS28, RT-PCR) PMID:22154759; 1 more
- Mea1: (TS28, RT-PCR)
- Mecom: (TS28, northern) PMID:1893871
- Med1: (TS28, northern) PMID:12093747
- Med11: (TS28, knock-in reporter) PMID:24194600
- Med13: (TS28, northern) PMID:12093747
- Med24: (TS28, northern) PMID:12093747
- Melk: (TS28, RT-PCR) PMID:10417823
- Meltf (melanotransferrin): (TS28, RT-PCR) PMID:15716025
- Memo1: (TS28, RT-PCR) PMID:12466854
- Men1: (TS25, RNA in situ) PMID:9824159; (TS28, RNA in situ) PMID:9824159
- Meox2: (TS27, RNA in situ) PMID:20932939
- Mertk: (TS28, RT-PCR) PMID:7784083
- Mettl16: (TS28, knock-in reporter) PMID:24194600
- Mettl28: (TS28, knock-in reporter) PMID:24194600
- Mfsd11: (TS28, RT-PCR) PMID:27272503
- Mgl2: (TS28, RT-PCR) PMID:12016228
- Mib1: (TS28, northern) PMID:16061358
- Mib2 (mindbomb E3 ubiquitin protein ligase 2): (TS28, northern) PMID:17987667
- Micos13 (mitochondrial contact site and cristae organizing system subunit 13): (TS28, knock-in reporter) PMID:24194600
- Mid1ip1: (TS28, knock-in reporter) PMID:24194600
- Mir106b: (TS28, RT-PCR) PMID:17597072
- Mir151: (TS28, RT-PCR) PMID:17597072
- Mir181c: (TS28, RT-PCR) PMID:17597072
- Mir185: (TS28, RT-PCR) PMID:17597072
- Mir194-1: (TS28, RT-PCR) PMID:17597072
- Mir194-2 (microRNA 194-2): (TS28, RT-PCR) PMID:17597072
- Mir205: (TS28, RT-PCR) PMID:30982661; (TS26, RT-PCR) PMID:24116130; 2 more
- Mir205hg: (TS26, RNA in situ) PMID:30982661; (TS28, RT-PCR) PMID:30982661
- Mir211: (TS28, RT-PCR) PMID:17597072
- Mir219a-1: (TS28, RT-PCR) PMID:17597072
- Mir219a-2: (TS28, RT-PCR) PMID:17597072
- Mir25: (TS28, RT-PCR) PMID:17597072
- Mir26b: (TS28, RT-PCR) PMID:30982661
- Mir3099: (TS28, RT-PCR) PMID:21466694
- Mir31: (TS28, RT-PCR) PMID:17597072
- Mir320: (TS28, RT-PCR) PMID:17597072
- Mir335: (TS28, RT-PCR) PMID:17597072
- Mir344b: (TS28, RT-PCR) PMID:27034842
- Mir344c: (TS28, RT-PCR) PMID:27034842
- Mir7-1: (TS28, RT-PCR) PMID:30982661; (TS28, RT-PCR) PMID:17597072
- Mir7-2: (TS28, RT-PCR) PMID:17597072; (TS28, RT-PCR) PMID:30982661
- Mir9-1: (TS28, RT-PCR) PMID:17597072
- Mir9-2: (TS28, RT-PCR) PMID:17597072
- Mir9-3: (TS28, RT-PCR) PMID:17597072
- Mir92-1: (TS28, RT-PCR) PMID:17597072
- Mir92-2: (TS28, RT-PCR) PMID:17597072
- Mirc35hg: (TS28, RT-PCR) PMID:28819115
- Mis18a: (TS28, RT-PCR) PMID:12466854
- Mitf: (TS28, RT-PCR)
- Mki67: (TS28, northern) PMID:9196061
- Mlf1: (TS28, western) PMID:15116101
- Mlph: (TS28, northern) PMID:11504925
- Mlx: (TS28, knock-in reporter) PMID:24194600
- Mmd (monocyte to macrophage differentiation-associated): (TS28, RT-PCR) PMID:18769639
- Mmd2: (TS28, RT-PCR) PMID:18769639
- Mmp17 (matrix metallopeptidase 17): (TS28, RT-PCR); (TS28, knock-in reporter)
- Mmp7: (TS28, RT-PCR)
- Mmp8: (TS28, knock-in reporter) PMID:24194600; (TS26, northern) PMID:9611252
- Mmrn1: (TS28, RT-PCR) PMID:14996434
- Mmrn2: (TS28, RT-PCR) PMID:14996434
- Mnat1: (TS28, RT-PCR)
- Mns1: (TS28, RT-PCR)
- Mnx1: (TS28, RNA in situ) PMID:20932939; (TS27, RNA in situ) PMID:20932939
- Mob2: (TS28, knock-in reporter) PMID:24194600
- Morc3: (TS28, RT-PCR) PMID:12466854
- Mpc1: (TS28, western) PMID:27176894
- Mpg: (TS28, northern) PMID:11062720; (TS28, RT-PCR) PMID:11062720
- Mpl: (TS26, RT-PCR) PMID:17634189
- Mpo: (TS28, knock-in reporter) PMID:24194600
- Mpzl1: (TS28, knock-in reporter) PMID:24194600
- Mpzl2: (TS28, immunohistochemistry) PMID:17362876; (TS26, RNA in situ) PMID:17362876; 4 more
- Mrap: (TS24, RNA in situ) PMID:12036298
- Mreg: (TS28, northern) PMID:15550542
- Mrm3: (TS28, knock-in reporter) PMID:24194600
- Mrpl18: (TS28, knock-in reporter) PMID:24194600
- Mrpl39 (mitochondrial ribosomal protein L39): (TS28, RT-PCR) PMID:12466854
- Mrpl47: (TS28, knock-in reporter) PMID:24194600
- Mrpl51: (TS28, knock-in reporter) PMID:24194600
- Mrps18c: (TS28, knock-in reporter) PMID:24194600
- Mrps25 (mitochondrial ribosomal protein S25): (TS28, knock-in reporter) PMID:24194600
- Mrps6: (TS28, RT-PCR) PMID:12466854
- Ms4a1: (TS28, RT-PCR)
- Msc: (TS28, RNase protection) PMID:9767165
- Msh4: (TS28, RT-PCR) PMID:15527976
- Msi2: (TS27, RNA in situ) PMID:16033648
- Msn: (TS28, knock-in reporter) PMID:24194600
- Msx1: (TS28, RNA in situ) PMID:20932939; (TS27, RNA in situ) PMID:20932939
- Msx2: (TS28, RNA in situ) PMID:20932939; (TS27, RNA in situ) PMID:20932939
- mt-Nd3: (TS28, RT-PCR)
- Mtcp1: (TS28, RT-PCR)
- Mtf2: (TS28, northern) PMID:17266133
- Mtmr1: (TS28, RT-PCR)
- Mtmr2: (TS28, RT-PCR); (TS28, knock-in reporter)
- Mtmr3: (TS28, knock-in reporter) PMID:24194600
- Mtnr1a: (TS28, RT-PCR)
- Muc16: (TS28, RT-PCR) PMID:18637025
- Mucl2: (TS28, RT-PCR) PMID:17599412; (TS27, RT-PCR) PMID:17599412; 1 more
- Mup1: (TS25, RT-PCR) PMID:17599412; (TS28, RT-PCR) PMID:17599412; 1 more
- Mx2: (TS28, RT-PCR) PMID:12466854
- Mxi1: (TS27, RNase protection) PMID:15467743; (TS28, RNase protection) PMID:15467743
- Myadm: (TS28, northern) PMID:10733104
- Myb: (TS24, RNA in situ) PMID:8570177
- Mybl1: (TS28, northern) PMID:7813437
- Mybl2 (Myb proto-oncogene like 2): (TS28, RNA in situ) PMID:8649849; (TS28, northern) PMID:8808690
- Myc: (TS24, RNA in situ) PMID:2911736
- Mycn: (TS28, RNA in situ) PMID:9519870
- Myef2: (TS27, RNA in situ) PMID:16033648
- Myg1 (melanocyte proliferating gene 1): (TS28, RT-PCR) PMID:19014353
- Myh1: (TS28, RT-PCR)
- Myl4 (myosin, light polypeptide 4): (TS28, RT-PCR)
- Myl6: (TS28, RT-PCR)
- Mylip: (TS28, knock-in reporter) PMID:24194600
- Myo1f (myosin IF): (TS28, RT-PCR) PMID:15112104
- Myorg: (TS28, knock-in reporter) PMID:24194600
- Naa15: (TS28, northern) PMID:11297529
- Naip1: (TS28, RT-PCR)
- Nampt: (TS28, knock-in reporter) PMID:24194600
- Nanog: (TS27, RNA in situ) PMID:20932939; (TS28, RT-PCR) PMID:15108323; 1 more
- Nat1: (TS28, knock-in reporter) PMID:24194600
- Nat8l: (TS28, RT-PCR) PMID:21454531
- Nbl1: (TS28, RNase protection) PMID:9831647
- Nbr1: (TS28, knock-in reporter) PMID:24194600
- Ncald: (TS28, knock-in reporter) PMID:24194600
- Ncbp3: (TS28, knock-in reporter) PMID:24194600
- Nck1 (non-catalytic region of tyrosine kinase adaptor protein 1): (TS28, western) PMID:12808099
- Nck2: (TS28, western) PMID:12808099
- Nckap1: (TS28, RT-PCR) PMID:19015308
- Nckap1l: (TS28, RT-PCR) PMID:19015308
- Ncoa2: (TS28, northern) PMID:19043588; (TS28, RT-PCR) PMID:19043588
- Ncoa3: (TS28, RT-PCR) PMID:20932939
- Ncoa5: (TS28, knock-in reporter) PMID:24194600
- Ncoa6: (TS27, RNA in situ) PMID:10681503
- Ncoa7: (TS28, knock-in reporter) PMID:24194600
- Ndn: (TS28, western) PMID:10965153
- Ndrg1: (TS28, RT-PCR) PMID:25664690
- Ndufa7: (TS28, RT-PCR) PMID:15112104
- Ndufb11: (TS28, northern) PMID:16962385
- Ndufs1: (TS28, knock-in reporter) PMID:24194600
- Ndufv1: (TS28, knock-in reporter) PMID:24194600
- Ndufv3: (TS28, RT-PCR) PMID:12466854
- Neat1: (TS28, northern) PMID:17270048
- Nedd4: (TS28, RT-PCR) PMID:19164599
- Nedd8: (TS28, northern) PMID:15183309; (TS24, RNA in situ) PMID:15183309
- Nefh: (TS28, RT-PCR)
- Nefl (neurofilament, light polypeptide): (TS28, RT-PCR)
- Nek1: (TS28, western) PMID:25030234
- Nek2 (NIMA (never in mitosis gene a)-related expressed kinase 2): (TS28, knock-in reporter) PMID:24194600
- Nek7 (NIMA (never in mitosis gene a)-related expressed kinase 7): (TS28, knock-in reporter) PMID:24194600
- Nemf: (TS28, knock-in reporter) PMID:24194600
- Neo1: (TS28, northern) PMID:9264410; (TS28, RT-PCR) PMID:9264410
- Nf1: (TS28, RT-PCR)
- Nfatc1: (TS25, RNA in situ) PMID:9388475
- Nfatc3: (TS28, knock-in reporter) PMID:24194600
- Nfil3: (TS28, knock-in reporter) PMID:24194600; (TS28, RT-PCR) PMID:19995955
- Nfkb1: (TS27, RT-PCR) PMID:8138038; (TS28, RT-PCR) PMID:8138038; 2 more
- Nfkbia: (TS27, western) PMID:12717433; (TS26, western) PMID:14665694; 1 more
- Nfkbie: (TS26, western) PMID:14665694
- Nfx1: (TS28, RT-PCR) PMID:12047746
- Nfya: (TS28, western) PMID:8157699
- Ngf: (TS28, RT-PCR)
- Ngfr: (TS28, knock-in reporter) PMID:24194600
- Nid1: (TS28, RT-PCR); (TS28, immunohistochemistry) PMID:12243745
- Nid2: (TS28, immunohistochemistry) PMID:12243745
- Nin: (TS28, knock-in reporter) PMID:24194600
- Nisch: (TS28, knock-in reporter) PMID:24194600
- Nkd1 (naked cuticle 1): (TS28, northern) PMID:15546883
- Nkx1-2: (TS28, RNA in situ) PMID:20932939; (TS27, RNA in situ) PMID:20932939
- Nkx2-2: (TS27, RNA in situ) PMID:20932939; (TS28, RNA in situ) PMID:20932939
- Nkx2-5: (TS28, RT-PCR) PMID:9895330
- Nkx2-6: (TS28, RT-PCR) PMID:20932939
- Nkx2-9 (NK2 homeobox 9): (TS28, knock-in reporter) PMID:17079460
- Nkx6-2: (TS28, RNA in situ) PMID:20932939; (TS27, RNA in situ) PMID:20932939
- Nle1 (notchless homolog 1): (TS28, RT-PCR) PMID:12383505
- Nlrp4f: (TS28, RT-PCR) PMID:31575650
- Nmb: (TS28, knock-in reporter) PMID:24194600
- Nme1: (TS26, RNA in situ) PMID:10452942; (TS26, RNA in situ) PMID:16082520; 1 more
- Nme2 (NME/NM23 nucleoside diphosphate kinase 2): (TS26, RNA in situ) PMID:10452942; (TS26, RNA in situ) PMID:16082520; 1 more
- Nme3: (TS26, RNA in situ) PMID:16082520
- Nme4: (TS28, western) PMID:24587121; (TS28, RT-PCR) PMID:24587121; 1 more
- Nme6: (TS28, knock-in reporter) PMID:24194600
- Nmrk2: (TS28, knock-in reporter) PMID:24194600
- Nmt1: (TS28, northern) PMID:15753093
- Nmt2: (TS28, northern) PMID:15753093
- Nnat: (TS28, northern) PMID:7556909
- Noa1: (TS28, northern) PMID:16380119
- Noc2l: (TS28, RT-PCR) PMID:16322561
- Noc3l (NOC3 like DNA replication regulator): (TS28, RT-PCR) PMID:11146508
- Noc4l: (TS28, RT-PCR) PMID:28012024
- Nol9 (nucleolar protein 9): (TS26, western) PMID:32081435
- Nop10: (TS28, knock-in reporter) PMID:24194600
- Nos1: (TS28, RT-PCR)
- Nos2: (TS25, RNase protection) PMID:9144482; (TS28, RT-PCR); 4 more
- Nos3 (nitric oxide synthase 3, endothelial cell): (TS28, RT-PCR)
- Notch1: (TS28, RNase protection) PMID:1425352; (TS28, RT-PCR); 3 more
- Notch2 (notch 2): (TS28, RT-PCR)
- Notch3: (TS25, RNA in situ) PMID:11044625; (TS28, RT-PCR)
- Notch4: (TS28, RT-PCR)
- Npdc1: (TS24, RNA in situ) PMID:15226823
- Nr0b1: (TS28, RT-PCR) PMID:8756567
- Nr1d1: (TS28, knock-in reporter) PMID:24194600
- Nr1h3: (TS27, RNA in situ) PMID:20932939; (TS28, RT-PCR) PMID:20932939; 2 more
- Nr1i3: (TS27, RNA in situ) PMID:20932939; (TS28, RNA in situ) PMID:20932939
- Nr2c2: (TS28, RT-PCR)
- Nr2f1: (TS28, RNA in situ) PMID:20932939; (TS27, RNA in situ) PMID:20932939
- Nr2f2: (TS28, RT-PCR) PMID:20932939; (TS28, RNA in situ) PMID:20932939
- Nr2f6: (TS27, RNA in situ) PMID:20932939; (TS28, RNA in situ) PMID:20932939; 1 more
- Nr3c1: (TS27, RNA in situ) PMID:20932939; (TS28, RT-PCR) PMID:21050473; 3 more
- Nr4a1: (TS28, RNA in situ) PMID:20932939; (TS27, RNA in situ) PMID:20932939; 1 more
- Nr4a2: (TS28, RT-PCR) PMID:20932939; (TS28, RNA in situ) PMID:20932939; 1 more
- Nr4a3: (TS28, RT-PCR) PMID:20932939
- Nr5a1: (TS28, RT-PCR) PMID:18325326
- Nr5a2 (nuclear receptor subfamily 5, group A, member 2): (TS28, RNA in situ) PMID:20932939; (TS27, RNA in situ) PMID:20932939
- Nr6a1: (TS24, RNA in situ) PMID:15226823
- Nras: (TS28, RT-PCR) PMID:28117393
- Nrgn: (TS28, RT-PCR) PMID:20693275
- Nrgnos: (TS28, RT-PCR) PMID:20693275
- Nrip1: (TS28, RT-PCR) PMID:12466854
- Nron: (TS28, northern) PMID:16141075; (TS28, RT-PCR) PMID:16141075
- Nsd3: (TS28, knock-in reporter) PMID:24194600
- Nsdhl: (TS28, northern) PMID:10369263
- Nsrp1: (TS28, western) PMID:34037780
- Nsun5: (TS28, knock-in reporter) PMID:24194600
- Nsun7: (TS28, knock-in reporter) PMID:24194600
- Nt5c: (TS28, knock-in reporter) PMID:24194600
- Nt5dc3: (TS28, western) PMID:15827139
- Nt5e: (TS28, RT-PCR)
- Ntan1: (TS28, RT-PCR)
- Ntaq1: (TS28, knock-in reporter) PMID:24194600
- Ntng2: (TS28, northern) PMID:11804778
- Ntsr1: (TS28, RT-PCR)
- Nub1: (TS28, knock-in reporter) PMID:24194600
- Nudt14: (TS28, knock-in reporter) PMID:24194600
- Nudt16: (TS28, northern) PMID:21070968
- Nudt19: (TS28, knock-in reporter) PMID:24194600
- Numb: (TS28, western) PMID:10551880
- Numbl: (TS28, western) PMID:10551880
- Nup37: (TS28, knock-in reporter) PMID:24194600
- Nup62: (TS28, knock-in reporter) PMID:24194600
- Nusap1: (TS28, western) PMID:20807801; (TS28, northern) PMID:20807801; 1 more
